Relations of Homo sapiens AMZ1 in curated interaction databases, through Pathway Commons

AMZ1 interacts with ABI1 (IntAct/BioGRID) [PMID 28514442, 33961781]; ABI2 (IntAct/BioGRID) [PMID 28514442, 33961781]; AIFM1 (IntAct/BioGRID) [PMID 28514442]; ANAPC7 (BioGRID) [PMID 33961781]; AP5B1 (BioGRID) [PMID 33961781]; BRK1 (IntAct/BioGRID) [PMID 28514442, 33961781]; CEP97 (BioGRID) [PMID 33961781]; CYFIP1 (IntAct/BioGRID) [PMID 28514442, 33961781]; CYFIP2 (IntAct/BioGRID) [PMID 28514442, 33961781]; ERF (BioGRID) [PMID 33961781]; FAM91A1 (BioGRID) [PMID 33961781]; FANCA (BioGRID) [PMID 33961781]; GTF3C3 (BioGRID) [PMID 33961781]; HAUS5 (BioGRID) [PMID 33961781]; HAUS6 (BioGRID) [PMID 33961781]; HAUS8 (BioGRID) [PMID 33961781]; HSPA8 (BioGRID) [PMID 33961781]; IFT56 (BioGRID) [PMID 33961781]; IQGAP3 (BioGRID) [PMID 33961781]; M1AP (BioGRID) [PMID 33961781]; NCAPG2 (BioGRID) [PMID 33961781]; NCKAP1 (IntAct/BioGRID) [PMID 28514442, 33961781]; NEDD1 (BioGRID) [PMID 33961781]; NHSL1 (IntAct/BioGRID) [PMID 28514442, 33961781]; NPRL3 (BioGRID) [PMID 33961781].
AMZ1 interacts with POLD2 (IntAct/BioGRID) [PMID 28514442, 33961781]; POLR1B (BioGRID) [PMID 33961781]; RAD50 (BioGRID) [PMID 33961781]; RECQL4 (BioGRID) [PMID 33961781]; RGPD8 (BioGRID) [PMID 33961781]; RIN1 (BioGRID) [PMID 33961781]; SUSD5 (IntAct/BioGRID) [PMID 28514442, 33961781]; TANGO6 (BioGRID) [PMID 33961781]; TCF7L2 (BioGRID) [PMID 33961781]; TTF2 (BioGRID) [PMID 33961781]; UBE4B (BioGRID) [PMID 33961781]; VIRMA (BioGRID) [PMID 29507755]; VPS16 (BioGRID) [PMID 33961781]; WASF1 (IntAct/BioGRID) [PMID 28514442, 33961781]; WASF2 (IntAct/BioGRID) [PMID 28514442, 33961781]; WASF3 (BioGRID) [PMID 33961781]; ZYG11B (BioGRID) [PMID 33961781].